histone H3K18ub reader activity
Macaca mulatta, Gene Ontology annotations

A histone reader that recognizes a histone H3 ubiquitinated at lysine 18.

Identifier: GO:0140254
Parent terms: is a histone H3 reader activity
Aspect: molecular function
Evidence codes: IEA electronic annotation

Genes annotated directly (1):
- DNMT1 (DNA methyltransferase 1): enables, IEA
